GO term: AMPA glutamate receptor complex
Species: Gallus gallus
Database: Gene Ontology annotations
Description: An assembly of four or five subunits which form a structure with an extracellular N-terminus and a large loop that together form the ligand binding domain. The C-terminus is intracellular. The ionotropic glutamate receptor complex itself acts as a ligand gated ion channel; on binding glutamate, charged ions pass through a channel in the center of the receptor complex. The AMPA receptors mediate fast synaptic transmission in the CNS and are composed of subunits GluR1-4, products from separate genes. These subunits have an extracellular N-terminus and an intracellular C-terminus.
Identifier: GO:0032281
Synonyms: alpha-amino-3-hydroxy-5-methyl-4-isoxazolepropionic acid selective glutamate receptor complex; AMPA-selective glutamate receptor complex
Parent terms: is a ionotropic glutamate receptor complex
Aspect: cellular component
Evidence codes: IBA biological aspect of ancestor; IEA electronic annotation

Genes annotated directly (1):
- OLFM3 (olfactomedin 3): part of, IEA

Genes annotated directly: part of, IBA (7):
KBP SHISA6 GRIA4 GRIA2 GRID2 GRIA1 SHISA8

Genes annotated directly: part of, IBA; IEA (6):
CACNG4, VWC2, CACNG2, CACNG3, SHISA9, VWC2L
